Disease: beta^+^ Thalassemia
Species: Homo sapiens
Database: DisGeNET, all sources
UMLS: C3841475
Class: Disease or Syndrome

Score 0.1 to 0.3 (8):
HBB, HBA1, HBA2, HBG1, HBG2, HBFQTL2, AHSP, HAMP

Score below 0.1, mostly text-mined (146):
- PMCH (pro-melanin concentrating hormone)
- BCL11A (BCL11 transcription factor A)
- G6PD (glucose-6-phosphate dehydrogenase)
- ITGA2B (integrin subunit alpha 2b)
- KLF1 (KLF transcription factor 1)
- HFE (homeostatic iron regulator)
- MYB (MYB proto-oncogene, transcription factor)
- SEA (S13 erythroblastosis (avian) oncogene homolog)
- EPO (erythropoietin)
- TFRC (transferrin receptor)
- RN7SL263P (RNA, 7SL, cytoplasmic 263, pseudogene)
- CAT (catalase)
- CD34 (CD34 molecule)
- ENTPD1 (ectonucleoside triphosphate diphosphohydrolase 1)
- UGT1A1 (UDP glucuronosyltransferase family 1 member A1)
- KIDINS220 (kinase D interacting substrate 220)
- HBD (hemoglobin subunit delta)
- PSMB6 (proteasome 20S subunit beta 6)
- SCD (stearoyl-CoA desaturase)
- SELP (selectin P)
- SPRR2A (small proline rich protein 2A)
- YY1 (YY1 transcription factor)
- GDF15 (growth differentiation factor 15)
- HBS1L (HBS1 like translational GTPase)
- DLL1 (delta like canonical Notch ligand 1)
- UGT1A10 (UDP glucuronosyltransferase family 1 member A10)
- UGT1A8 (UDP glucuronosyltransferase family 1 member A8)
- UGT1A7 (UDP glucuronosyltransferase family 1 member A7)
- UGT1A6 (UDP glucuronosyltransferase family 1 member A6)
- UGT1A4 (UDP glucuronosyltransferase family 1 member A4)
- SOX6 (SRY-box transcription factor 6)
- MIR210 (microRNA 210)
- AFP (alpha fetoprotein)
- ALB (albumin)
- ANXA5 (annexin A5)
- APEX1 (apurinic/apyrimidinic endodeoxyribonuclease 1)
- APOE (apolipoprotein E)
- ABCC6 (ATP binding cassette subfamily C member 6)
- ATRX (ATRX chromatin remodeler)
- B2M (beta-2-microglobulin)
- BACH1 (BTB domain and CNC homolog 1)
- CA2 (carbonic anhydrase 2)
- SLC25A20 (solute carrier family 25 member 20)
- CD19 (CD19 molecule)
- CD37 (CD37 molecule)
- CHIT1 (chitinase 1)
- COX8A (cytochrome c oxidase subunit 8A)
- CPB2 (carboxypeptidase B2)
- CREB1 (cAMP responsive element binding protein 1)
- CRK (CRK proto-oncogene, adaptor protein)
- MAPK14 (mitogen-activated protein kinase 14)
- CSF3 (colony stimulating factor 3)
- CTAA1 (cataract, anterior polar 1)
- CYP3A4 (cytochrome P450 family 3 subfamily A member 4)
- DNASE1 (deoxyribonuclease 1)
- DPP4 (dipeptidyl peptidase 4)
- ELANE (elastase, neutrophil expressed)
- F2 (coagulation factor II, thrombin)
- F5 (coagulation factor V)
- FBN2 (fibrillin 2)
- FCAR (Fc alpha receptor)
- FN1 (fibronectin 1)
- FXN (frataxin)
- FUT1 (fucosyltransferase 1 (H blood group))
- FUT4 (fucosyltransferase 4)
- GATA1 (GATA binding protein 1)
- OPN1MW (opsin 1, medium wave sensitive)
- GPT (glutamic--pyruvic transaminase)
- GSTM1 (glutathione S-transferase mu 1)
- GSTM2 (glutathione S-transferase mu 2)
- HBE1 (hemoglobin subunit epsilon 1)
- HBZ (hemoglobin subunit zeta)
- HLA-DPB1 (major histocompatibility complex, class II, DP beta 1)
- HLA-G (major histocompatibility complex, class I, G)
- HMGB1 (high mobility group box 1)
- IGF2 (insulin like growth factor 2)
- LCN2 (lipocalin 2)
- LEP (leptin)
- LNPEP (leucyl and cystinyl aminopeptidase)
- MAS1 (MAS1 proto-oncogene, G protein-coupled receptor)
- NTF6B (neurotrophin 6 beta (pseudogene))
- TNFRSF11B (TNF receptor superfamily member 11b)
- PRDX1 (peroxiredoxin 1)
- PGD (phosphogluconate dehydrogenase)
- PGF (placental growth factor)
- SERPINB6 (serpin family B member 6)
- PON1 (paraoxonase 1)
- PRKCSH (PRKCSH beta subunit of glucosidase II)
- MAPK1 (mitogen-activated protein kinase 1)
- PSMA5 (proteasome 20S subunit alpha 5)
- RANGAP1 (Ran GTPase activating protein 1)
- OPN1LW (opsin 1, long wave sensitive)
- RPS19 (ribosomal protein S19)
- CCL18 (C-C motif chemokine ligand 18)
- SHBG (sex hormone binding globulin)
- SLCO2A1 (solute carrier organic anion transporter family member 2A1)
- SPN (sialophorin)
- STK3 (serine/threonine kinase 3)
- TBP (TATA-box binding protein)
- PRDX2 (peroxiredoxin 2)
- TFR2 (transferrin receptor 2)
- KLF10 (KLF transcription factor 10)
- VEGFA (vascular endothelial growth factor A)
- XPO1 (exportin 1)
- AIMP2 (aminoacyl tRNA synthetase complex interacting multifunctional protein 2)
- UBL4A (ubiquitin like 4A)
- THOC5 (THO complex subunit 5)
- TNFSF11 (TNF superfamily member 11)
- RNGTT (RNA guanylyltransferase and 5'-phosphatase)
- HACD1 (3-hydroxyacyl-CoA dehydratase 1)
- NOG (noggin)
- KL (klotho)
- GRAP2 (GRB2 related adaptor protein 2)
- AP5Z1 (adaptor related protein complex 5 subunit zeta 1)
- SEC23B (SEC23 homolog B, COPII component)
- CAP1 (cyclase associated actin cytoskeleton regulatory protein 1)
- SORBS1 (sorbin and SH3 domain containing 1)
- AHSA1 (activator of HSP90 ATPase activity 1)
- ZHX2 (zinc fingers and homeoboxes 2)
- CUL9 (cullin 9)
- BRD4 (bromodomain containing 4)
- RNF19A (ring finger protein 19A, RBR E3 ubiquitin protein ligase)
- POLDIP2 (DNA polymerase delta interacting protein 2)
- SACS (sacsin molecular chaperone)
- HPGDS (hematopoietic prostaglandin D synthase)
- LARP1B (La ribonucleoprotein 1B)
- CD177 (CD177 molecule)
- AICDA (activation induced cytidine deaminase)
- ZNF471 (zinc finger protein 471)
- SFMBT2 (Scm like with four mbt domains 2)
- BRIP1 (BRCA1 interacting DNA helicase 1)
- ATOH8 (atonal bHLH transcription factor 8)
- SCLT1 (sodium channel and clathrin linker 1)
- SLCO6A1 (solute carrier organic anion transporter family member 6A1)
- ERFE (erythroferrone)
- SAMD14 (sterile alpha motif domain containing 14)
- IFNL3 (interferon lambda 3)
- H19 (H19 imprinted maternally expressed transcript)
- GSTK1 (glutathione S-transferase kappa 1)
- OR13J1 (olfactory receptor family 13 subfamily J member 1)
- MIR155 (microRNA 155)
- MIR15A (microRNA 15a)
- MIR182 (microRNA 182)
- MIR326 (microRNA 326)
- OPN1MW2 (opsin 1, medium wave sensitive 2)
- OPN1MW3 (opsin 1, medium wave sensitive 3)
